Organism: Sus scrofa
Source: Gene Ontology annotations
Aspect: biological process
Evidence codes: IEA electronic annotation

Genes annotated directly: involved in, IEA (4):
RCE1 PGGT1B FNTA RAP1GDS1

Further genes annotated to more specific terms (1):
- ZMPSTE24 (zinc metallopeptidase STE24)

GO term: CAAX-box protein maturation
A series of specific posttranslational modifications to the CAAX box region of CAAX box proteins. CAAX box proteins are eukaryotic proteins that contain a CAAX motif where the C is a cysteine, the two A residues are aliphatic amino acids and the X can be one of several amino acids. The CAAX-box proteins undergo three sequential, enzymatic, post-translational modifications essential to their targeting: First, the proteins are prenylated by one of two prenyltransferases called farnesyltransferase and geranylgeranyltransferase-I. Prenylation results in the covalent attachment of either farnesyl or geranylgeranyl isoprenoid groups to the cysteine in the CAAX box motif. Prenylation is followed by proteolytic removal of the last three amino acids of the protein (AAX). Finally, the newly exposed carboxylate group of the isoprenylcysteine is methylated by an ER-associated prenyl-dependent carboxylmethyltransferase.
Identifier: GO:0080120
Parent terms: is a protein maturation
Child terms with annotated genes: CAAX-box protein processing (2)
